Organism: Mus musculus
Source: Enrichr library MGI Mammalian Phenotype 2017
Set type: genes associated with a phenotype

Genes (13):
Bbs2, Oprk1, Il2ra, Slc9a1, Il2, Chrm5, Chrm3, E2f1, Nkx3-1, Trpc1, Id3, Aqp5, Bbs4

Gene set: MP:0000623 decreased salivation
